Organism: Gallus gallus
Source: miRDB v6.0
Method: targets predicted by MirTarget, scored from 50 to 100; a score above 80 is most likely real

Predicted targets, score 80 to 90 (26):
- SLAIN2 (SLAIN motif family member 2)
- COL4A1 (collagen type IV alpha 1 chain)
- PLXDC2 (plexin domain containing 2)
- LRRC45 (leucine rich repeat containing 45)
- ARHGEF10 (Rho guanine nucleotide exchange factor 10)
- NUDT12 (nudix hydrolase 12)
- CLDN11 (claudin 11)
- EML4 (EMAP like 4)
- LY86 (lymphocyte antigen 86)
- UHRF1 (ubiquitin like with PHD and ring finger domains 1)
- PLAT (plasminogen activator, tissue type)
- MCTS1 (MCTS1, re-initiation and release factor)
- KCNT2 (potassium sodium-activated channel subfamily T member 2)
- ADHFE1 (alcohol dehydrogenase, iron containing 1)
- LOC770026 (OX-2 membrane glycoprotein-like)
- SEPTIN7 (septin 7)
- DPP6 (dipeptidyl peptidase like 6)
- BACE2 (beta-secretase 2)
- RAB18 (RAB18, member RAS oncogene family)
- LOC121106434 (thymic stromal cotransporter homolog)
- LDHA (lactate dehydrogenase A)
- SLC1A1 (solute carrier family 1 member 1)
- PLRG1 (pleiotropic regulator 1)
- SLC19A3 (solute carrier family 19 member 3)
- LOC107053246 (exocyst complex component 1-like)
- MBNL3 (muscleblind like splicing regulator 3)

Predicted targets, score 90 to 100 (5):
CISD1, CREG1, KLF7, PLXNC1, TSC22D2

Transcript models since retired from RefSeq, score 80 or more (21):
XM_015278246, XM_015278255, XM_015278247, XM_015288012, XM_004939641, XM_015277824, XM_015276311, XM_015278249, XM_429188, XM_015278248, XM_015278639, XM_015278254, XM_015277823, XM_015276312, XM_015282781, XM_015276314, XM_015278253, XM_015276313, XM_015278245, XM_015282782, XM_004939640

microRNA: gga-miR-7444-3p
